Organism: Mus musculus
Source: MSigDB 2026.2.Mm, Mammalian Phenotype Ontology

Members (14):
Acvrl1, Aldh1a2, Bmp10, Elp1, Gjc1, Has2, Map2k5, Nkx2-5, Ptprj, Slc8a1, Tbx5, Tnnt2, Vcan, Vcl

Gene set: MP_ABSENT_ATRIOVENTRICULAR_CUSHIONS
absence of the mounds of embryonic connective tissue that bulge into the fetal atrioventricular canal
Exact source: MP:0000298
